# Idiopathic Retroperitoneal Fibrosis

Organism: Homo sapiens
Source: Harmonizome dataset DisGeNET Gene-Disease Associations
Set type: disease
Association: gene-disease associations curated from genetic association studies
Measurement: genetic association by data aggregation from genome-wide association and other genetic association studies

Genes (8):
CCL11 CCR3 CCR5 IL2RA ISG20 MDM2 SMUG1 TRIM63

Link: https://www.disgenet.org/browser/0/1/0/C4048297
